# caveola

Organism: Macaca mulatta
Source: Gene Ontology annotations
Aspect: cellular component
Evidence codes: IBA biological aspect of ancestor; IEA electronic annotation; ISS sequence or structural similarity

A membrane raft that forms small pit, depression, or invagination that communicates with the outside of a cell and extends inward, indenting the cytoplasm and the cell membrane. Examples include flask-shaped invaginations of the plasma membrane in adipocytes associated with caveolin proteins, and minute pits or incuppings of the cell membrane formed during pinocytosis. Caveolae may be pinched off to form free vesicles within the cytoplasm.

Genes annotated directly (7):
- CAV1 (caveolin 1): located in, IEA | is active in, IBA
- CD36 (CD36 molecule): is active in, IBA
- HSP90AA1 (heat shock protein 90 alpha family class A member 1): is active in, IEA
- MLC1 (modulator of VRAC current 1): located in, ISS
- PTGIS (prostaglandin I2 synthase): located in, IEA; ISS
- SCARB1 (scavenger receptor class B member 1): located in, IEA | is active in, IBA
- SMPD2 (sphingomyelin phosphodiesterase 2): is active in, IBA

Genes annotated directly: is active in, IBA | located in, IEA (7):
- ADTRP (androgen dependent TFPI regulating protein)
- CAV2 (caveolin 2)
- CAV3 (caveolin 3)
- CAVIN1 (caveolae associated protein 1)
- CAVIN2 (caveolae associated protein 2)
- CAVIN3 (caveolae associated protein 3)
- LRP8 (LDL receptor related protein 8)

Genes annotated directly: located in, IEA (43):
- ADRA1B (adrenoceptor alpha 1B)
- ADRA1A (adrenoceptor alpha 1A)
- RANGRF (RAN guanine nucleotide release factor)
- TMEFF1 (transmembrane protein with EGF like and two follistatin like domains 1)
- MAPK4 (mitogen-activated protein kinase 4)
- ASAH2 (N-acylsphingosine amidohydrolase 2)
- JAK2 (Janus kinase 2)
- F2R (coagulation factor II thrombin receptor)
- SELE (selectin E)
- LIPE (lipase E, hormone sensitive type)
- CDH13 (cadherin 13)
- FLOT2 (flotillin 2)
- TRPC4 (transient receptor potential cation channel subfamily C member 4)
- ENTPD1 (ectonucleoside triphosphate diphosphohydrolase 1)
- KIF18A (kinesin family member 18A)
- EHD2 (EH domain containing 2)
- MAPK3 (mitogen-activated protein kinase 3)
- FXYD1 (FXYD domain containing ion transport regulator 1)
- NLK (nemo like kinase)
- CLN3 (CLN3 lysosomal/endosomal transmembrane protein, battenin)
- LOC716527
- FLOT1 (flotillin 1)
- HTR2A (5-hydroxytryptamine receptor 2A)
- PLVAP (plasmalemma vesicle associated protein)
- POPDC1 (popeye domain cAMP effector 1)
- IRS1 (insulin receptor substrate 1)
- ADCY8 (adenylate cyclase 8)
- SCN5A (sodium voltage-gated channel alpha subunit 5)
- TGFBR2 (transforming growth factor beta receptor 2)
- PTCH1 (patched 1)
- PLPP1 (phospholipid phosphatase 1)
- INSR (insulin receptor)
- CDH15 (cadherin 15)
- HDAC6 (histone deacetylase 6)
- PACSIN2 (protein kinase C and casein kinase substrate in neurons 2)
- DLC1 (DLC1 Rho GTPase activating protein)
- HCK (HCK proto-oncogene, Src family tyrosine kinase)
- SRC (SRC proto-oncogene, non-receptor tyrosine kinase)
- NOS3 (nitric oxide synthase 3)
- ARFGAP3 (ADP ribosylation factor GTPase activating protein 3)
- TFPI (tissue factor pathway inhibitor)
- KCNMA1 (potassium calcium-activated channel subfamily M alpha 1)
- MAPK1 (mitogen-activated protein kinase 1)

Genes annotated directly: colocalizes with, IEA (5):
BMPR1A, BMPR2, LRP6, NOS1, SMO

Further genes annotated to more specific terms (7):
- CTNNB1 (catenin beta 1)
- CDH1 (cadherin 1)
- CBL (Cbl proto-oncogene)
- CORO1C (coronin 1C)
- LRRK2 (leucine rich repeat kinase 2)
- CTNNA1 (catenin alpha 1)
- SLC6A3 (solute carrier family 6 member 3)

Identifier: GO:0005901
Synonyms: caveolae
Parent terms: is a plasma membrane raft
Child terms with annotated genes: caveolar macromolecular signaling complex (1); flotillin complex (9); caveola neck (1)
